# NKX3-1 (NK3 homeobox 1)

Organism: Homo sapiens
Source: ChEA3 tissue library, skin
Content: genes co-expressed with the factor in samples of this tissue

Co-expressed genes (300):
YWHAEP2, RP11-272G22.1, RP11-463J7.1, AC005042.1, AC006499.9, AC008622.1, AC009121.1, AC011380.1, AC012363.1, AC016734.1, AC018902.1, AC022210.1, AC026449.1, AC055866.1, AC063956.1, AC063956.2, AC069499.1, AC073130.2, AC104581.1, AC105009.1, AL138751.1, AL158839.1, AL162426.1, AL356135.1, AP001888.1,
CH17-184J24.2, CH17-184J24.3, CH17-184J24.4, CH17-220P3.1, CH17-220P3.2, CH17-220P3.3, CR759815.1, CR847794.1, CT476828.15, CT476828.7, CT476828.8, GU182339.6, GU182343.5, GU182351.11, GU182354.3, GU182354.5, GU182358.3, IGHD1-1, IGHD1-14, IGHD1-20, IGHD1-26, IGHD1-7, IGHD1OR15-1A, IGHD1OR15-1B, IGHD2-21,
IGHD4-11, IGHD4-17, IGHD4-23, IGHD4-4, IGHD4OR15-4A, IGHD4OR15-4B, IGHD5-12, IGHD5-18, IGHD5-24, IGHD5-5, IGHD5OR15-5A, IGHD5OR15-5B, IGHD6-13, IGHD6-19, IGHD6-25, IGHD6-6, IGHD7-27, IGHV1OR16-2, IGHVIII-22-2, REXO1L10P, RP1-66C13.2, RP11-145M9.2, RP11-147B8.3, RP11-157B13.10, RP11-23E10.5,
RP11-324E6.8, RP11-32B5.4, RP11-483E23.12, RP11-536P16.11, RP6-166C19.17, RP6-166C19.18, RP6-166C19.20, RP6-166C19.23, SPDYE13, TRBD1, TRDD1, TRDD2, TRDD3, USP9YP24, VN1R105P, WI2-1043J20.1, XXBAC-BCX105G6.11, RP11-395E19.5, NMTRS-TGA3-1, RP11-1437A8.2, AC010518.3, RP11-76H14.5, CTD-2057D4.2, IGHVII-67-1, RP11-468N14.8,
REXO1L9P, RP11-529J17.5, TRIM60P10Y, RP11-586K12.5, IGHD3OR15-3A, IGHD3OR15-3B, USP9YP16, AL049872.1, IGHVIII-26-1, CTD-3216D2.4, TSPY16P, RP4-655C5.7, DNAJC19P2, AC008641.1, RP11-413N13.1, GU182352.6, ELOCP10, ELOCP34, AC006445.1, ELOCP12, ELOCP6, IGHVIII-67-3, AC010518.2, USP9YP33, RAB9AP5,
RP11-726G23.8, RP1-81D8.6, GU182338.2, IGHVIII-67-2, SLC25A1P2, NUP210P2, RP11-373F14.1, RP11-5K16.3, RP11-598G2.1, LL22NC03-102D1.16, RP11-5P18.11, RP11-147B8.2, KRT18P53, RP11-27G13.5, RP11-536C10.22, RP5-1114G22.1, UBDP1, GU182353.5, RP11-144A16.5, IGLV3-31, IGLVI-42, AC137675.1, IGLVVII-41-1, GU182343.7, RP1-37N7.7,
AC017019.1, GNG5P1, TSPY23P, RP11-779O18.4, AC098784.1, AC126407.1, RP11-373F14.2, RP11-626K17.2, USP9YP35, AL135842.1, XXBAC-B33L19.10, AC009892.2, WI2-2221J1.1, IGHVIII-25-1, AC007967.2, IGHVIII-5-1, RPS28P1, AF196972.10, CH17-223I5.10, AC010154.2, RP11-536C10.17, CTC-281M20.3, RP11-586K12.7, AC137527.2, IGHVII-65-1,
RP11-390C19.1, RP11-507A3.1, LA16C-60G3.5, RP11-475F14.1, RP11-856M7.7, CYP3A54P, CT476828.1, CT476828.10, CT476828.12, CT476828.13, CT476828.14, CT476828.16, CT476828.17, CT476828.18, CT476828.19, CT476828.2, CT476828.23, CT476828.24, CT476828.25, CT476828.3, CT476828.4, CT476828.6, CT476828.9, RP11-284H12.1, RP11-480G7.3,
TSPY24P, RP4-608O15.4, TRAPPC2P8, TRAPPC2P5, RP11-359P14.3, USP9YP12, IGHVII-53-1, MRPS18BP1, PNPLA4P1, RP11-317O24.3, ELOCP9, RP11-269M20.2, AC005176.3, RP11-1118M6.2, RP11-483E23.10, IGHVIII-47-1, AL133475.1, RP6-166C19.12, RP6-166C19.13, RP6-166C19.15, RP6-166C19.19, RP6-166C19.21, RP11-5C23.4, RP11-528M18.3, DBET,
RBMY1KP, KRTAP9-10P, IGHVII-62-1, TRDJ1, IGHD2OR15-2A, IGHD2OR15-2B, AC097463.2, RP11-677O4.5, CRYGGP, RP11-548K12.11, USP9YP23, RP11-56L13.6, RP11-536C10.15, CYP3A137P, DASS-397D15.5, RP1-207H1.2, TSPY14P, RP5-1021I20.7, CDY19P, RP11-139F9.1, IGHV8-51-1, MRPS16P3, RP11-100N3.2, RP11-32D4.1, IGHD3-22,
RP11-429G17.2, USP9YP18, AC015818.6, IGHV3-50, USP9YP36, RP11-370P15.1, ELOCP13, TSPY18P, TSPY19P, RP11-483E23.5, IGHVII-40-1, KB-1582A10.2, CTD-3093M3.1, LA16C-2F2.5, RP11-192I24.1, RPL34P29, RP11-656A10.1, HSFY6P, TRIM60P11Y, AC053503.2, RP11-541G7.4, RP11-148O7.2, RP11-363E6.1, RP6-166C19.16, RP5-837O21.8,
AL645922.1, CR753845.1, RP11-651H2.1, DEFA9P, RP11-183E24.1, IGKV3-34, AC024361.1, DUX4L1, DUX4L2, DUX4L3, DUX4L5, DUX4L6, RP3-468B3.4, IGHVII-46-1, KRTAP19-11P, ELOCP5, RP11-989E6.1, GS1-309P15.3, RP11-567B20.1, KRTAP5-14P, RP11-762J3.1, USP9YP6, FGFR3P1, RP11-564H18.1, RP11-169E6.3
